positive regulation of DNA endoreduplication
Danio rerio, Gene Ontology annotations

Any process that activates or increases the frequency, rate or extent of DNA endoreduplication.

Identifier: GO:0032877
Synonyms: positive regulation of DNA endoreplication; positive regulation of DNA re-duplication; up regulation of DNA endoreduplication; up-regulation of DNA endoreduplication; upregulation of DNA endoreduplication
Parent terms: is a regulation of DNA endoreduplication; is a positive regulation of cell cycle process; is a positive regulation of DNA-templated DNA replication
Regulates: positively regulates DNA endoreduplication
Aspect: biological process
Evidence codes: ISS sequence or structural similarity

Genes annotated directly (2):
- e2f7 (E2F transcription factor 7): involved in, ISS
- e2f8 (E2F transcription factor 8): involved in, ISS
